# nonsense

Organism: Homo sapiens
Source: Harmonizome dataset GeneRIF Biological Term Annotations
Set type: biological term
Association: gene-biological term associations from literature-supported statements describing functions of genes
Measurement: association by literature curation

Genes (435):
AAAS, AAGAB, ABCA1, ABCA4, ABCB11, ABCB4, ABCC2, ABCC6, ABCC8, ABCG2, ABHD5, ACTN3, ADAR, ADGRV1, AGL, AGPAT2, AIRE, ALMS1, ALS2, AMER1, ANGPTL3, AP1S2, AP3B1, APC, APOA1,
APOA5, APOB, APTX, AQP2, AR, ARSA, ASXL1, ATL1, ATM, ATP1A2, ATP2A2, ATP2C1, ATP7A, ATP7B, ATP8B1, ATR, AURKC, AVPR2, BAP1, BICC1, BLM, BMP4, BMPR1A, BMPR1B, BMPR2,
BRCA1, BRCA2, BRWD3, BSCL2, CABP4, CACNA1A, CACNA1F, CACNB4, CD36, CDC73, CDH1, CDH3, CDK5RAP2, CDKN2A, CDSN, CEP250, CEP290, CFTR, CHAT, CHD7, CHM, CHRNA1, CHRND, CHST6, CLCN1,
CLCN5, CLDN16, CNGA3, CNGB3, COL10A1, COL1A2, COL2A1, COL4A3, COL4A5, COLQ, COX7B, CRBN, CRYAA, CRYBB1, CRYGC, CRYGD, CSF3R, CSTA, CTH, CTSC, CTSK, CYBB, CYLD, CYP11B1, CYP17A1,
CYP27B1, CYP2E1, CYP4V2, DCLRE1C, DDB2, DGUOK, DHCR7, DHTKD1, DMD, DNAH11, DNAH8, DPYS, DSC3, DSG2, DSP, DST, DUOX2, DYSF, ECM1, EDA, EDAR, EDNRB, EFNB1, EGFR, EGLN1,
ELOVL4, ENAM, ENG, ENPEP, EPB41, ERCC4, ETF1, EXOSC3, EXT1, EYA1, F13A1, F7, F8, F9, FAH, FAM161A, FAM20A, FAS, FBN1, FGA, FGB, FGD4, FGF23, FGF8, FGG,
FH, FKRP, FKTN, FLG, FMO3, FOXF1, FOXL2, FRAS1, FRMD7, FUS, FUT2, GABRA1, GABRG2, GABRR1, GALC, GALT, GAN, GATA3, GATA6, GBE1, GCH1, GCK, GCNT2, GDAP1, GH1,
GHR, GHRHR, GJB2, GLA, GLDC, GLI2, GNAT2, GNE, GNPTAB, GP1BB, GP9, GRK1, HBA2, HBB, HEXA, HEXB, HFE, HGSNAT, HJV, HLA-A, HMBS, HNF1A, HNF1B, HOXA2, HOXC13,
HOXD13, HPRT1, HPS6, HPSE2, HR, HSD17B3, HSF4, IDH1, IDS, IDUA, IFNE, IGF1R, IKBKB, IKBKG, IL12RB1, INSR, IRF6, ITGB4, ITK, JAG1, KCNH2, KCNJ10, KCNJ13, KCNJ2, KCNMA1,
KCNQ1, KCNV2, KDM5C, KIF1C, KRT10, KRT14, KRT5, LAMA2, LAMB3, LDLR, LEMD3, LHCGR, LIPE, LMNA, LRP1, LRTOMT, LTBP3, LYST, MAK, MAMLD1, MAN1B1, MASP1, MASP2, MC4R, MECP2,
MERTK, MFRP, MIP, MLH1, MMAB, MNX1, MPZ, MSH2, MSR1, MSX1, MT-CO1, MT-ND5, MTM1, MTTP, MYH2, MYO15A, MYO5B, MYO6, MYO7A, MYPN, NALCN, NDP, NDUFS4, NEFL, NF1,
NF2, NIPAL4, NKX2-1, NLRP12, NOG, NOP53, NOTCH2, NPHS2, NR0B1, NR3C2, NRAS, NSD1, NTRK1, NYX, OCRL, OFD1, OTOF, PAH, PAX6, PAX9, PCARE, PCSK9, PDE6C, PDHA1, PEX1,
PEX11B, PHEX, PHOX2A, PIGA, PINK1, PJVK, PKD1, PKP1, PLA2G6, PLP1, PMM2, PNPLA1, PNPO, POLH, PRF1, PRKAR1A, PRKCSH, PROM1, PROS1, PRRT2, PRX, PTCH1, PTEN, PUS1, PYGM,
RAD52, RANGRF, RB1, RBFOX1, RBFOX3, RDH5, RETREG1, RGS9, RGS9BP, RHO, RNPC3, ROGDI, ROR2, RP1, RPGR, RS1, RSPO4, RTEL1, RUNX1, SACK1H, SACS, SAG, SALL4, SBF2, SCN1A,
SCN2A, SCN5A, SCN9A, SCNN1G, SDHA, SDHB, SEC23B, SEC63, SELENON, SERPINA10, SERPING1, SETBP1, SETX, SGCE, SGSH, SLC16A2, SLC19A2, SLC22A5, SLC25A13, SLC26A3, SLC26A4, SLC29A3, SLC2A10, SLC4A4, SLC6A5,
SLITRK6, SLURP1, SMAD3, SMAD4, SMARCAL1, SOST, SPAST, SPG11, SPTBN2, ST3GAL5, STIM1, SYCE1, SYN1, SYNGR1, TACSTD2, TAFAZZIN, TBC1D4, TBX15, TCOF1, TERF2IP, TET2, TG, TGFBI, TGIF1, TGM1,
TH, TICAM1, TINF2, TLR5, TMC6, TMC8, TP53, TRAPPC2, TRIM37, TRPM6, TRPS1, TRPV4, TSC2, TSHR, TUSC3, TYR, UBR1, UGT1A1, UOX, UPF1, UPF3B, USH2A, VDR, VEGFA, VHL,
VLDLR, VPS13A, VWF, WAS, WNT10A, WNT10B, XDH, XK, ZEB1, ZEB2
